# steroid hormone receptor binding

Organism: Homo sapiens
Source: miEAA, miRPathDB GO Molecular function mature

microRNAs (16):
hsa-miR-1181, hsa-miR-1253, hsa-miR-130b-3p, hsa-miR-149-5p, hsa-miR-18a-5p, hsa-miR-200a-3p, hsa-miR-203a-3p, hsa-miR-21-5p, hsa-miR-2277-5p, hsa-miR-23a-3p, hsa-miR-23b-3p, hsa-miR-33a-5p, hsa-miR-423-5p, hsa-miR-580-3p, hsa-miR-744-5p, hsa-miR-93-3p
